Disease: oral cavity carcinoma in situ
Species: Homo sapiens
Database: Alliance of Genome Resources disease annotations
Description: An in situ carcinoma of the oral cavity that is located in the epithelium. It is the most common cause of leukoplakia and associated with the development of squamous cell carcinoma.
Identifier: DOID:0050610
Parent terms: is a head and neck carcinoma; is a mouth disease; is a oral cavity cancer; is a in situ carcinoma
Evidence codes: IEP expression pattern

Associated genes (1):
- NUF2 (NUF2 component of NDC80 kinetochore complex): marker, IEP PMID:27499128
